# Primary Graft Dysfunction

Organism: Homo sapiens
Source: Harmonizome dataset HuGE Navigator Gene-Phenotype Associations
Set type: phenotype
Association: gene-phenotype associations by automated GWAS curation
Measurement: genetic association by text-mining

Genes (7):
CCR5, FMO3, FMO6P, IL18, PTGER4, PTGES2, PTX3
